Disease: basal ganglia disease
Species: Homo sapiens
Database: Rat Genome Database disease ontology annotations
Description: A brain disease that is characterized by dysfunctional movement, located in basal ganglia that has material basis in diseased components of the basal ganglia and associated neural circuits.
Identifier: DOID:679
Synonyms: basal ganglia diseases; Basal Ganglia Disorder; basal ganglia disorders; Extrapyramidal Disorder; Extrapyramidal Disorders; Lenticulostriate Disorder
Parent terms: is a brain disease
Child terms with annotated genes: biotin-responsive basal ganglia disease (1); basal ganglia calcification (30); syndromic X-linked intellectual disability 5 (2); Parkinsonism (398); childhood-onset dystonia with optic atrophy and basal ganglia abnormalities (1); Waisman syndrome (1); Woodhouse-Sakati syndrome (1); basal ganglia cerebrovascular disease (2); Gilles de la Tourette syndrome (14); Huntington's disease (149); pantothenate kinase-associated neurodegeneration (5); Meige syndrome (1); multiple system atrophy (37); progressive supranuclear palsy (11); Wilson disease (45); Dystonia Musculorum Deformans (4); frontotemporal dementia (53)
Further genes annotated only to more specific terms: 629
Evidence codes: EXP inferred from experiment; IAGP association of genotype and phenotype

Genes annotated directly (13):
- MICU1 (mitochondrial calcium uptake 1): EXP from CTD PMID:24336167
- CYP2D6 (cytochrome P450 family 2 subfamily D member 6 (gene/pseudogene)): EXP from CTD PMID:16000684
- FTL (ferritin light chain): IAGP PMID:11438811
- SLC19A3 (solute carrier family 19 member 3): EXP from CTD PMID:19387023
- DRD2 (dopamine receptor D2): EXP from CTD PMID:11198054
- PDGFRB (platelet derived growth factor receptor beta): EXP from CTD PMID:25938945
- PRL (prolactin): EXP from CTD PMID:7214106
- SLC20A2 (solute carrier family 20 member 2): EXP from CTD PMID:25938945
- HTR2A (5-hydroxytryptamine receptor 2A): EXP from CTD PMID:18480698
- PDE8B (phosphodiesterase 8B): EXP from CTD PMID:20085714
- XPR1 (xenotropic and polytropic retrovirus receptor 1): EXP from CTD PMID:25938945
- PDGFB (platelet derived growth factor subunit B): EXP from CTD PMID:25938945
- DRD3 (dopamine receptor D3): EXP from CTD PMID:19506579
